# PMC9582692-CAM4-11-3886-s004.doc-0-Down-regulation N 1805 5

Organism: Homo sapiens
Source: Enrichr library Rummagene signatures
Set type: gene sets mined from supplementary tables of open-access papers
Resource: https://rummagene.com/

Labelled down (182):
AACS, ABHD14A, ACER2, ACOT9, ADAM33, ADCY4, ADD3, AKAP1, ANGPTL2, ANKMY2, ANO1, ANXA2, ANXA2P2, APPL2, ARHGAP23, ARHGEF10, ARHGEF17, ARMCX4, ARNT, ATM, ATP7A, BAZ2B, C1R, CASP4, CASP5,
CCDC9B, CCND2, CDH4, CHST2, CLDN15, CLK1, CNOT7, CSF1, CSRNP1, CTH, CTNND1, CXCL1, CXCL2, CXCL3, CXCL5, CXCL6, DEPP1, DLAT, DNAAF9, DNAJB9, DUSP8, DYNC1I1, EEF2K, EHF, ELF2,
ELP5, EP400, ETS2, F8, FAM107B, FAT1, FBXL3, FBXO32, FKBP9, FLT3LG, FOXN3, GABARAP, GATM, GGCX, GLUD1, GLUD2, GPR146, GRK3, GSN, HDAC5, HHEX, HIC2, HIF1AN, HLF, HOOK3,
HSPA12A, ID4, IFNAR1, IFRD1, IGF1, IGF2, IL16, IL1R1, INSR, ITCH, ITGA2, ITGA6, ITPR2, KCNH8, KCTD20, KDR, KDSR, KLF13, KLF6, KLHL21, KLHL24, KLHL29, KRT17, KYAT3, LAMB2,
LBH, LDB3, LHFPL2, LITAF, LNPK, LRRC3B, MAP2K1, ME1, MID1, MLXIP, MLYCD, MRGPRF, MYH11, MYH9, NACC2, NCK2, NOTCH4, NR4A2, NSG1, NYNRIN, OSR2, PCDHB13, PCDHB8, PDGFA, PDLIM4,
PEX12, PGM1, PIK3R1, PLD2, POLR2M, PPM1F, PPP1R12B, PPP2R5B, PREX2, PRKCQ, PTGER4, PTPRG, PTX3, RAB21, RALGDS, RAPGEF2, RAPGEF5, RARRES2, RHOJ, RIC1, ROCK1, RORA, RPS27A, RWDD2B, S100A6,
SACS, SATB1, SEMA6D, SF3A1, SGK2, SIK1, SIRPA, SLC25A20, SNX1, SNX7, SOSTDC1, SOWAHC, STARD13, SYF2, TBC1D4, TCF4, TIMP3, TK2, TLE1, TMEM120B, TSKU, TUBA1A, VSTM4, XPO7, YPEL1,
YTHDC1, ZBTB44, ZCCHC14, ZFP91, ZNF235, ZSCAN18, ZYX

Study: PMC9582692
